# Stomach_Zhao09_168genes

Organism: Homo sapiens
Source: GeneSigDB
Tissue: Stomach
Study organism: Human
Platform: affy_U133Plus2
Source paper: PMID 19306436, TableS2b1

Supporting Information Table 2. Down-regulated genes comparing malignant and premalignant lesions

Genes (168):
ASPA, COX4I1, CAPN9, XK, TM6SF2, RETSAT, MEP1B, RDH12, PROM2, ACO2, SIRT7, CTSE, HTR1E, DACH2, SLC45A3, ADAMTS15, SULT1B1, TMT1A, CHIA, ATP2A3, MAGI3, SIDT2, UPK3BL1, SSTR1, MAOA,
CIDEC, MUC5AC, CENPV, SCNN1B, CES2, ZDHHC3, NGEF, CYB5A, SELENBP1, SULT1C2, ACOT11, RP13-672B3.2, ADTRP, ALDOB, KRT20, AKR7A3, GLOD4, LDHD, ANG, UQCR10, CYB5D2, RP11-48O20.4, PLCXD1, DGKD, BCO1,
ABHD14B, GCNT2, AKR1B10, OTC, ST6GALNAC1, GKN2, SOSTDC1, PIK3C2G, CYP2C18, NPY, FA2H, EXOC6B, APOB, SUCLG2, DEFA5, AADAC, HYAL1, CHGA, VSIG2, ALAD, INO80C, KLF4, GKN1, ENTPD5, PHLPP1,
FBP2, CHST5, ZNF57, GNA11, OSBPL7, CYP3A4, FCGBP, CACFD1, ITPKA, STX12, IL1R2, MACIR, FMO4, C1orf115, SLC6A19, ZBTB7C, MLYCD, CYP4F12, ANXA10, SMPD3, CRYL1, CYP2C9, ASH2L, MPC1, RORC,
ASCC2, CA9, SLC16A9, IDNK, TMEM171, LYPD6B, GSTA1, ATP5MC3, ABHD6, SAMM50, EPHX2, MYO1A, COQ6, ACSF3, FRMD3, HPGD, SCIN, CDKN1A, CYP2S1, MMP28, KALRN, LHPP, MSRA, HADH, AC090651.1,
DCTN2, APOBEC1, MAL, BTD, FUCA1, SMIM5, ATP5F1A, ACSS2, CAPN13, COL4A6, SLC25A20, BTNL3, HMGCL, PAFAH2, SLC9A1, CHRNA7, EPB41L4B, PPP1R36, EEIG1, AL359259.1, CES3, AC093484.6, PLLP, DISP1, MINDY1,
LPAR5, B4GALNT3, IGSF9, ZFYVE28, PRLR, FBP1, FMO5, SGK2, ACY3, RNASE1, HERC3, ADIRF, ALDH3A1, TSPAN1, MT1E, NR3C2, BLVRB, MRAP2
